Set: hnrnpa1
Species: Homo sapiens
Database: Harmonizome dataset GeneRIF Biological Term Annotations
Description: heterogeneous nuclear ribonucleoprotein A1. This gene belongs to the A/B subfamily of ubiquitously expressed heterogeneous nuclear ribonucleoproteins (hnRNPs). The hnRNPs are RNA binding proteins and they complex with heterogeneous nuclear RNA (hnRNA). These proteins are associated with pre-mRNAs in the nucleus and appear to influence pre-mRNA processing and other aspects of mRNA metabolism and transport. While all of the hnRNPs are present in the nucleus, some seem to shuttle between the nucleus and the cytoplasm. The hnRNP proteins have distinct nucleic acid binding properties. The protein encoded by this gene has two repeats of quasi-RRM domains that bind to RNAs. It is one of the most abundant core proteins of hnRNP complexes and it is localized to the nucleoplasm. This protein, along with other hnRNP proteins, is exported from the nucleus, probably bound to mRNA, and is immediately re-imported. Its M9 domain acts as both a nuclear localization and nuclear export signal. The encoded protein is involved in the packaging of pre-mRNA into hnRNP particles, transport of poly A+ mRNA from the nucleus to the cytoplasm, and may modulate splice site selection. It is also thought have a primary role in the formation of specific myometrial protein species in parturition. Multiple alternatively spliced transcript variants have been found for this gene but only two transcripts are fully described. These variants have multiple alternative transcription initiation sites and multiple polyA sites. [provided by RefSeq, Jul 2008] (NCBI Entrez Gene Database, 3178)
Set type: biological term
Association: gene-biological term associations from literature-supported statements describing functions of genes
Measurement: association by literature curation

Genes (18):
ELAVL1 FGF2 DHX36 DAZAP1 HNRNPA2B1 MAX RPA1 MYC HNRNPA1P10 MIR590 ATM HNRNPA1 HMGCR NOD2 HNRNPA3 IL10 PKM POT1
